# GO0072659 protein localization in plasma membrane

Organism: Homo sapiens
Source: miEAA, miRWalk GO mature

microRNAs (30):
hsa-let-7b-5p, hsa-miR-122-5p, hsa-miR-124-3p, hsa-miR-1260b, hsa-miR-130b-3p, hsa-miR-138-5p, hsa-miR-16-5p, hsa-miR-181d-5p, hsa-miR-182-5p, hsa-miR-183-5p, hsa-miR-186-5p, hsa-miR-193b-3p, hsa-miR-19b-3p, hsa-miR-21-5p, hsa-miR-214-3p, hsa-miR-25-3p, hsa-miR-26b-5p, hsa-miR-30c-5p, hsa-miR-320a-3p, hsa-miR-331-3p, hsa-miR-335-5p, hsa-miR-423-3p, hsa-miR-484, hsa-miR-615-3p, hsa-miR-769-5p,
hsa-miR-877-3p, hsa-miR-9-5p, hsa-miR-92a-3p, hsa-miR-93-5p, hsa-miR-96-5p
